AGN-PC-00BUNE
Homo sapiens, DSigDB

Evidence: Therapeutic Target Database

Inhibitor (13):
- CCNB1 (cyclin B1)
- CCND1 (cyclin D1)
- CCNE1 (cyclin E1)
- CDK1 (cyclin dependent kinase 1)
- CDK2 (cyclin dependent kinase 2)
- CDK4 (cyclin dependent kinase 4)
- CDK6 (cyclin dependent kinase 6)
- ERBB2 (erb-b2 receptor tyrosine kinase 2)
- KDR (kinase insert domain receptor)
- PRKCA (protein kinase C alpha)
- PRKCE (protein kinase C epsilon)
- PRKCG (protein kinase C gamma)
- TEK (TEK receptor tyrosine kinase)
